GO term: dorsal root ganglion morphogenesis
Species: Sus scrofa
Database: Gene Ontology annotations
Description: The developmental process by which a dorsal root ganglion is generated and organized.
Identifier: GO:1904835
Synonyms: ganglion of dorsal root morphogenesis; ganglion spinalis morphogenesis; spinal ganglion morphogenesis; spinal ganglion part of peripheral nervous system morphogenesis
Parent terms: is a ganglion morphogenesis; part of dorsal root ganglion development
Aspect: biological process
Evidence codes: IEA electronic annotation

Genes annotated directly (2):
- NRP1 (neuropilin 1): involved in, IEA
- NRP2 (neuropilin 2): involved in, IEA
